microRNA set: GO0045445 myoblast differentiation
Species: Homo sapiens
Database: miEAA, miRWalk GO mature

microRNAs (42):
hsa-miR-200c-3p, hsa-miR-192-5p, hsa-miR-23b-3p, hsa-let-7b-5p, hsa-miR-744-5p, hsa-miR-19b-3p, hsa-miR-27a-3p, hsa-miR-200a-3p, hsa-miR-93-5p, hsa-miR-98-5p, hsa-miR-17-5p, hsa-miR-21-5p, hsa-miR-34b-3p, hsa-miR-99a-5p, hsa-miR-375-3p, hsa-miR-30a-5p, hsa-miR-215-5p, hsa-miR-106b-5p, hsa-miR-221-3p, hsa-miR-132-3p, hsa-miR-124-3p, hsa-miR-34a-5p, hsa-miR-26a-5p, hsa-miR-212-3p, hsa-miR-106a-5p,
hsa-miR-92a-3p, hsa-miR-197-3p, hsa-miR-532-3p, hsa-miR-1-3p, hsa-miR-675-5p, hsa-miR-20a-5p, hsa-miR-214-3p, hsa-miR-1226-3p, hsa-miR-331-3p, hsa-miR-141-3p, hsa-miR-130b-3p, hsa-miR-92b-3p, hsa-miR-149-5p, hsa-miR-335-5p, hsa-miR-524-5p, hsa-miR-100-5p, hsa-miR-155-5p
